GO term: ethanolamine transport
Species: Saccharomyces cerevisiae S288C
Database: Gene Ontology annotations
Description: The directed movement of ethanolamine into, out of or within a cell, or between cells, by means of some agent such as a transporter or pore. Ethanolamine (2-aminoethanol, monoethanolamine) is an amino alcohol that occurs widely in living organisms as a constituent of certain types of phospholipids, such as phosphatidylethanolamine.
Identifier: GO:0034229
Synonyms: 2-aminoethanol transport; monoethanolamine transport
Parent terms: is a amine transport; is a organic hydroxy compound transport
Aspect: biological process
Evidence codes: IMP mutant phenotype

Genes annotated directly (1):
- HNM1 (Hnm1p): involved in, IMP PMID:3514579
